# FOSB::JUN

Organism: Homo sapiens
Source: Harmonizome dataset JASPAR Predicted Human Transcription Factor Targets 2025
Set type: transcription factor
Association: target gene-transcription factor associations predicted using known transcription factor binding site motifs
Measurement: association by computational motif search

Genes (940):
H4C15, H2AC11, PPP2R3B, RFX1, H3C7, CEP95, EMC10, RBM3, GAPDHS, ZC2HC1B, ZBED1, DHRSX, RGPD1, MCM10, ARL17B, NLRP8, WBP2NL, BPY2, BPY2B, HECA, CABP5, GPR3, ASB15, RNF7, SPTBN5,
OR56A5, WSB1, CSNK1G2, GIMAP1-GIMAP5, GIMAP1, SPATA7, AIG1, RNF138, FBF1, AKAP12, XAGE1A, MYH15, LRRC8C-DT, PSMA7, KIAA0319L, MTTP, GFRA1, SLC22A7, ZNF24, YIPF6, SERF1B, SERF1A, TRMT9B, MIURF, PCDHGA5,
PRR20E, QTRT1, SULT4A1, GARIN5A, ZNF547, ATP9B, PINX1, ZBTB21, ACTBL2, ACTR1B, MMAB, COLGALT1, CCM2, SSU72L1, SSU72L2, SSU72L4, STMN4, PDCD1LG2, MED29, PAF1, VASP, POT1, AHCYL1, TCEAL7, PFKFB2,
UGT2B15, FAM187B, SPATA31H1, PEF1, PTRH2, AMOTL1, TSSK1B, IPO5, ISL2, SEPTIN7, OR2I1, COX7B2, MRPL55, CHCHD2, LTN1, SIDT1, PCNX4, KLF18, CAPZA3, PLCZ1, IL9R, SLC25A36, SPATA2, FRMD4A, DDX18,
OR10K1, ZNF334, AGR3, ABI2, ACTL7B, FANCD2, REG1A, ADAMTS13, CLEC2D, ROPN1B, COPS5, TAS2R38, OSGEP, DNALI1, NBR1, RPS27, ACTL7A, SEC24C, NPIPA2, CCDC174, AGBL1, TRIM23, SULT1A2, PLG, STEAP1B,
ZNF713, SMR3B, OR2B3, CIBAR1, IL15, FAM170A, SYAP1, KDM6A, PIGA, PIWIL3, TRMT10A, SPAG5, OR14A2, OR10X1, MRPL13, C3AR1, FOXK2, PPIAL4G, KRT31, TBC1D14, SLC23A1, COPS3, DUSP3, SPATA31D3, SPATA31D4,
TMIGD2, PPAN-P2RY11, ZC2HC1A, N4BP1, ADGRG3, ABCC2, OR2S2, MAGEA3, NUP35, OR2AE1, NR4A3, PMS1, MRPL37, TAF11L7, DHX40, TEX13D, ASDURF, UTS2, MYZAP, TEX44, SLF2, RCN3, TEX35, TCF7L2, CDK2AP2,
EREG, MOGAT3, LDHD, SERPINA9, ANXA8L1, TTBK1, PLAC8L1, NUBPL, TAS2R19, XAGE5, PSMA3, CCT4, MAP4K2, OR10A6, ERP27, TRMT61A, PCDHGA11, GPR160, ITIH4, OR13C3, SBSN, KIR3DL3, PRPS1L1, ISG15, RNF44,
DUSP8, ZC3H4, WFDC3, DNTTIP1, NOC4L, DDX51, ESYT2, SPAG4, ZNF367, ADNP2, H3C13, DUSP12, PKN1, YTHDC2, OR7D2, ABCE1, SARAF, CHGA, DUSP16, MVK, CCL8, GREM2, MAGOHB, SMIM29, STX12,
IRF2-DT, GLT6D1, OTUD7A, SLC9A7, ATF7IP2, BIRC2, STK38L, SERPINA2, CCL4, SYNGAP1, PCNP, TGIF2LY, TGIF2LX, CMIP, RRP1B, OPN1MW3, PRKCB, DXO, NUP133, SNAPC5, CENPW, CDC5L, PDE7A, SLC19A1, BRAF,
OR13C2, OR13C5, DCUN1D1, CCIN, CCT8L2, CIC, PARP2, SLC35B4, UGGT2, SCIMP, SCFD2, RBM23, RIPK2, VPS37B, TIMM10B, ARFIP2, GPR42, PABPC1L2A, AASDH, H2BC13, AVEN, THAP3, OR10H3, EBF4, SPACA4,
JOSD1, KIFAP3, PURB, SLC12A5, BEND6, MPZL3, ATP6V0A1, CDADC1, ADAM30, TBL3, SFTPA2, GPCPD1, WDR12, NBEAL1, ZC3H3, FFAR3, KIRREL2, IL17F, PRPF38B, RAB11FIP3, DTL, INTS7, HAT1, SSU72, FMO4,
PGBD4, HFE, WDR70, SNPH, MCL1, HNRNPH2, PIDD1, RCHY1, KRT17, ADCK5, FSCN1, ZGRF1, SLC41A3, LRRN4CL, CGB2, PEG3, ZIM2, PCSK6, PDHX, KLC3, ORMDL2, CEP70, AMDHD2, FAM76B, ACD,
TSPYL6, EGLN2, POLR2M, CCL4L2, NDUFS5, CCN4, ZNF510, OR4E1, TMPRSS4, UBAP1, SND1, ZC3HAV1, GPATCH2L, TMEM128, UGT2B28, MKRN2OS, NAT10, SYS1, PTPRU, MYL12B, ENDOG, TMEM247, SYCE3, PRSS23, CDC25C,
CST9L, MAGEA9, MAGEB5, ITFG2, PPM1B, ARHGAP42, OR7A17, SLC17A6, SLC38A1, DESI2, IL24, OR10A5, NCOR1, H3-5, EMC7, ADIPOR2, FAM81B, OR1L4, VTA1, NMBR, SERPINC1, TELO2, KRTAP6-3, RNASE12, INO80,
OCEL1, IP6K3, TSPAN6, TM2D1, CLEC1B, FAM174A, FSTL5, CHLSN, ISX, RTL6, PGAP1, SLC9B1, UBE2S, IBSP, CYLC2, CHEK2, SLC35B3, SCYGR3, LCE7A, GABARAPL1, ICA1, GALR3, HIPK4, GDNF, CAPZA2,
TNFAIP6, TMEM233, PORCN, FMC1-LUC7L2, ACY3, DMRTC1B, TBC1D12, ATP5PO, SLMAP, ISY1-RAB43, RAD17, CCL3, BPNT1, ATP6V1C2, ZNF175, PSMA8, ACR, EMC2, EIF3E, SORBS1, COA6, RBPJ, BPIFA2, C4BPA, FRS2,
PRPF4, CDC26, PRR23B, UGT2B10, SMCO2, SULT1A1, CLCA1, PLIN2, OR10H4, FAXC, GALP, LPAR6, ZBTB4, TRH, TMSB15C, CPNE6, ETF1, ADCYAP1, CPE, OR5AN1, DHDDS, MZF1, ZFHX3, HDHD2, MAP3K20,
OR5L1, BPIFA3, MC2R, VWA3A, FGB, CELF5, CHEK1, DPP6, CDRT15L2, HTR7, PPIAL4H, CSNK2B, MYO7A, VCX3A, VCX2, AKR1C1, LRRC31, DNAI7, PROCR, ANGEL1, LRRC74A, CREB3L4, SPIRE2, VIT, SPATA19,
ATAD3B, EFHD2, APEX1, NAALAD2, CYP2A6, POC1B-GALNT4, RAB2B, NEO1, PHF24, TRIM45, ATP10B, MAGEB6B, SERPINB9, PPP1CB, ARMC12, MRPS35, RGL4, RBMS2, TEX29, TXN2, UBE2E3, MRPS21, OR4K14, ASCL4, ARPC1B,
WASF2, IFI6, FAM131A, KRT16, TMEM217B, TMEM217, ITIH2, CNOT10, PRDX4, SGK3, DRC11L, BCAS2, CST8, ZNF84, RPLP0, ETNK1, IFNA6, ZPR1, RAI1, TRAK1, IL3, CCRL2, ZNF660, MUC3B, DCDC2B,
MPP7, TRIAP1, GATC, UQCC6, TDG, OTUB2, OR9A2, ZNF22, WDR7, GPR85, BPTF, YAP1, ADRA1B, SENP5, CSNK1G3, NSUN6, GALNT17, SIAH1, NPRL2, TAAR2, POTEI, ZNF234, CSRP3, COMMD10, WASHC5,
NSMCE2, PSME3IP1, RSPRY1, ANK2, PYDC5, PLOD1, USP8, PLEK2, ATP5MF-PTCD1, PTCD1, ATP5MF, CHIC1, TEX53, SNX15, TRAPPC13, SHLD3, HBS1L, CSP2, WDR37, NAPSA, AADACL3, VPS33A, SLAMF9, KLHDC7B, RPL9,
LIAS, CLK4, MAGEA2, SPANXN1, PDPR, BCS1L, MAGEA1, RAB11A, PSME3, BCL7B, SPATA31D1, TAF1L, CEACAM1, IFTAP, OR13F1, IGSF8, ECH1, OR7G3, ITGB6, DPEP1, KRTAP5-7, ATAD1, UTY, LCN15, TAS2R43,
MAN2B1, WDR83, ZNF366, OR5B17, ZUP1, SLC30A9, HTR3D, GUCA1ANB-GUCA1A, MROH5, FUNDC2, OR51A2, PLA2G4C, CDC14C, KRABD4, JDP2, RLBP1, TRIM26, ARMCX5-GPRASP2, CCKAR, SOAT2, OR5AK2, NDRG4, CD160, COQ4, TRUB2,
MAPK1IP1L, ZNF623, OARD1, KRTAP5-11, SUV39H1, UQCC2, SLC16A1, TPR, OR5K4, UTP14C, GOLGA8B, LGALS12, PINK1, RNF224, CCAR1, PNLIPRP2, ATXN1L, AMY2A, GJB1, DEFA4, ZNF185, FGF10, FAM209B, ASZ1, SPACA7,
ZFP42, KRTAP4-2, ERCC1, TMEM67, CFH, AZIN2, ODF2, RNASEH2A, SMPD1, ZNF268, TNFRSF11B, TASP1, EFCAB3, KIAA0232, EPS8L3, ZNF146, SPNS1, CST9, CR1, PPIAL4E, NACA2, PPT1, CHMP5, RAPGEF6, OR13J1,
ILRUN, BRCA1, H1-7, SUPV3L1, DPM3, MEX3C, MTPN, KRTAP4-8, MARVELD1, SLC16A4, SEMA3E, ATP7A, PGK1, MMP12, SRARP, SELENOP, TSPYL4, CLPB, DYNC2I1, LMBR1L, KNL1, AQP12A, DOK1, IDH3B, ADGRL3,
DMBT1, OR1M1, FETUB, DDX41, SLC34A2, RBSN, CFC1, RNASEK, OR5T2, ZNF429, NANOS2, ACVRL1, SOCS5, PVRIG, APBA3, SLC35A4, APBB3, SLFN14, OR2M7, DENND2C, HYLS1, MGAT5, SLC22A24, ING3, GIT2,
SOD1, S100B, WBP1L, TSR2, CECR2, OXNAD1, DPH3, SMARCAL1, ZC3H11B, CCDC47, FCMR, MRPL43, GNRH1, DDX56, KIFC3, H2BC4, ZCCHC4, CAPNS2, CRIPTO3, WDR6, TPSB2, NXF2B, UBP1, ITGA6, CEP152,
BAX, LDLRAD2, SERPINB2, GALNT12, NDUFB4, DISP1, KCNF1, AGXT, ORMDL1, TMEM92, IREB2, KLHL5, F11R, CITED1, LRRC18, MGAM, PRMT1, NDUFA11, DZIP1L, ISG20L2, UQCC4, MUC1, DEPDC1, VPS11, PLA2G4B,
THAP5, PNPLA8, CINP, TECPR2, OR52R1, NPIPA8, LZTS1, IFIT1B, ZNF383, ZNF585B, OR10Q1, STXBP2, SORBS2, OR52E2, CFAP210, TMPRSS11E, ATN1, NLRP13, TAS2R41, IL36G, COMMD1, SFRP4, LCA5, STON1-GTF2A1L, DIPK2B,
GTPBP1, CDC14A, NDUFB7, SLC4A1, HEXA, BPY2C, LIN52, ZNF747, FBXW9, CTDSP1, MRPL40, CLTC, FEN1, CLEC18A, CLEC18C, NDUFC2-KCTD14, CCNT1, SMIM21, MRPL33, KLRC4-KLRK1, PPIG, CRISP3, DUXB, TRAPPC3L, ZCWPW2,
PPIAP39, SLC11A1, CT45A8, LILRA4, OGN, RMND5A, CDH6, SLC50A1, MREG, SLC15A5, RBBP6, SASH1, SLC38A11, TSPY10, ARG2, NCBP1, TSTD2, NRXN1, KYAT1, PPP1R2C, SPATA24, TEAD1, FAHD2B, HAUS5, DDX10,
TBC1D25, ZFYVE27, MTURN, CKB, UBE2H, RCVRN, TIPRL, ZNF184, ALS2, NOL4, CLSTN2, ZNG1B, SLC35F5, AKAP17A, SREBF2, FOSB, MAP3K13, SOAT1, MMGT1, RNPS1, NT5C1B-RDH14, RBM42, RBM14-RBM4, CTU2, RNF166,
CTDNEP1, TM9SF4, H2AB2, ACAD9, ELOVL5, YME1L1, LGR5, HTD2, RPP14, RAB5IF, ZNF25, PRRG4, RALGAPA1, CAPN11, TUBB2A, THOC1, PDE4A, ZNF473, OGDH, GZMB, NF1, KLK8, ZNF426, SLC9A1, SYNGR1,
RSL24D1, PRC1, EPB41, SELENOK, P2RX7, CAVIN2, ERLIN2, CLTB, PUM3, MOV10L1, TTYH1, ANAPC10, CMTR1, CNTROB, TRAPPC1, SLC25A37, XKR6, CDIP1, NOLC1, STAM, MTHFSD, GNL1, DIAPH3, SRRM5, PCOLCE,
SEC61A1, SLC41A2, LRRTM2, HS3ST3A1, DNPEP, NLRP1, ASPRV1, CELF6, DNAJC27, RNF103-CHMP3, AREG, RFT1, MYCBPAP, ZNF57, IGFL1

Link: https://jaspar.elixir.no/matrix/MA1127.1
